# TFAP2A

Organism: Homo sapiens
Source: Enrichr library Transcription Factor PPIs
Set type: proteins that physically interact with the named protein or belong to its complex

Genes (46):
- AMPH (amphiphysin)
- APC (APC regulator of Wnt signaling pathway)
- AURKA (aurora kinase A)
- BRCA1 (BRCA1 DNA repair associated)
- CASP1 (caspase 1)
- CASP3 (caspase 3)
- CASP6 (caspase 6)
- CITED2 (Cbp/p300 interacting transactivator with ED-rich tail 2)
- CITED4 (Cbp/p300 interacting transactivator with ED-rich tail 4)
- CLTC (clathrin heavy chain)
- CTNNB1 (catenin beta 1)
- DAB2 (DAB adaptor protein 2)
- DEK (DEK proto-oncogene)
- ELAVL1 (ELAV like RNA binding protein 1)
- EP300 (EP300 lysine acetyltransferase)
- EPAS1 (endothelial PAS domain protein 1)
- EPN1 (epsin 1)
- EPN2 (epsin 2)
- EPS15 (epidermal growth factor receptor pathway substrate 15)
- FCHO2 (FCH and mu domain containing endocytic adaptor 2)
- GRB2 (growth factor receptor bound protein 2)
- HIP1 (huntingtin interacting protein 1)
- LDLRAP1 (low density lipoprotein receptor adaptor protein 1)
- MAGI1 (membrane associated guanylate kinase, WW and PDZ domain containing 1)
- MYC (MYC proto-oncogene, bHLH transcription factor)
- NPM1 (nucleophosmin 1)
- POU5F1 (POU class 5 homeobox 1)
- PPARG (peroxisome proliferator activated receptor gamma)
- PRKACA (protein kinase cAMP-activated catalytic subunit alpha)
- PRKD1 (protein kinase D1)
- RB1 (RB transcriptional corepressor 1)
- SH3BP4 (SH3 domain binding protein 4)
- SRA1 (steroid receptor RNA activator 1)
- SSBP4 (single stranded DNA binding protein 4)
- SUMO1 (small ubiquitin like modifier 1)
- SUMO2 (small ubiquitin like modifier 2)
- SUMO4 (small ubiquitin like modifier 4)
- SYT1 (synaptotagmin 1)
- TFAP2D (transcription factor AP-2 delta)
- TP53 (tumor protein p53)
- UBC (ubiquitin C)
- UBE2I (ubiquitin conjugating enzyme E2 I)
- WWP1 (WW domain containing E3 ubiquitin protein ligase 1)
- WWP2 (WW domain containing E3 ubiquitin protein ligase 2)
- YBX1 (Y-box binding protein 1)
- YY1 (YY1 transcription factor)
